MRPL48 (Homo sapiens): relations recorded in MSigDB transcription factor motif sets

MRPL48 has its expression controlled by ESRRA; PAX4; SF1; ZHX2.